CRYZL1 (Homo sapiens): relations recorded in curated interaction databases

CRYZL1 interacts with ANKRD39 (BioGRID) [PMID 33961781]; BCAR1 (BioGRID) [PMID 33001583]; BRCA1 (BioGRID) [PMID 22990118]; CFAP52 (IntAct/BioGRID) [PMID 28514442, 33961781]; CTNNB1 (BIND) [PMID 15304487]; DENND4A (BIND) [PMID 14980218]; E2F4 (BIND) [PMID 15525513, 15782160]; ESR1 (BIND) [PMID 15304487, 15345050, 16009131]; FBXL14 (IntAct/BioGRID) [PMID 28514442, 33961781]; FERRY3 (BioGRID) [PMID 33961781]; FOXA1 (BIND) [PMID 16009131]; GAMT (BioGRID) [PMID 33961781]; H3-4 (BIND) [PMID 15680324]; H4C1 (BIND) [PMID 15345777]; H4C11 (BIND) [PMID 15345777]; H4C12 (BIND) [PMID 15345777]; H4C13 (BIND) [PMID 15345777]; H4C14 (BIND) [PMID 15345777]; H4C15 (BIND) [PMID 15345777]; H4C16 (BIND) [PMID 15345777]; H4C2 (BIND) [PMID 15345777]; H4C3 (BIND) [PMID 15345777]; H4C4 (BIND) [PMID 15345777]; H4C5 (BIND) [PMID 15345777]; H4C6 (BIND) [PMID 15345777].
CRYZL1 interacts with H4C8 (BIND) [PMID 15345777]; H4C9 (BIND) [PMID 15345777]; HEATR6 (BIND) [PMID 16009131]; HNF4A (BIND) [PMID 14988562]; HSCB (IntAct) [PMID 24606901]; IL6R (IntAct/BioGRID) [PMID 28514442, 33961781]; ITPK1 (IntAct/BioGRID) [PMID 26186194, 28514442, 33961781]; MED1 (BIND) [PMID 15989967]; MED11 (BIND) [PMID 15989967]; MED19 (BIND) [PMID 15989967]; MED21 (BIND) [PMID 15989967]; MED25 (BIND) [PMID 15989967]; MTSS2 (BioGRID) [PMID 33961781]; NTMT1 (BioGRID) [PMID 22939629]; PADI4 (BIND) [PMID 15345777]; PHB1 (BioGRID) [PMID 27025967]; PLXNA4 (IntAct/BioGRID) [PMID 28514442, 33961781]; PLXNB2 (BioGRID) [PMID 33961781]; POLR2A (BIND) [PMID 15899964, 16009131]; PPP1R21 (IntAct/BioGRID) [PMID 26186194, 26496610]; PRKN (BioGRID) [PMID 35987950]; PRNP (IntAct/BioGRID) [PMID 29791485]; RBL2 (BIND) [PMID 15525513]; SHMT2 (BioGRID) [PMID 22658674]; SP1 (BIND) [PMID 14980218].
CRYZL1 interacts with TAF1 (BIND) [PMID 15899964]; TAFA3 (IntAct/BioGRID) [PMID 28514442, 33961781]; TCP10L (IntAct/BioGRID) [PMID 28514442, 33961781]; TP53 (BIND) [PMID 14980218]; TRIM67 (BioGRID) [PMID 36215168]; UGGT1 (BioGRID) [PMID 35831314]; USP11 (BioGRID) [PMID 33567341]; ZRANB1 (BioGRID) [PMID 33853758, 35944360].
CRYZL1 is in a complex with FERRY3 (IntAct) [PMID 14681455, 37267905, 37267906]; GATD1 (IntAct) [PMID 14681455, 37267905, 37267906]; PPP1R21 (IntAct) [PMID 14681455, 37267905, 37267906]; TBCK (IntAct) [PMID 14681455, 37267905, 37267906].